# polyribonucleotide nucleotidyltransferase activity

Organism: Bos taurus
Source: Gene Ontology annotations
Aspect: molecular function
Evidence codes: IEA electronic annotation

Catalysis of the reaction: RNA(n+1) + phosphate = RNA(n) + a nucleoside diphosphate.

Genes annotated directly (1):
- PNPT1 (polyribonucleotide nucleotidyltransferase 1): enables, IEA

Identifier: GO:0004654
Parent terms: is a nucleotidyltransferase activity
